Relations of Homo sapiens LAYN in curated interaction databases, through Pathway Commons

LAYN interacts with DDX39A (BioGRID) [PMID 32393512]; DEFB121 (IntAct/BioGRID) [PMID 32296183]; GIMAP5 (IntAct/BioGRID) [PMID 32296183]; IGFBP5 (IntAct/BioGRID) [PMID 32296183]; MFSD11 (IntAct/BioGRID) [PMID 32296183]; PLPP6 (IntAct/BioGRID) [PMID 32296183]; RHOU (BioGRID) [PMID 26598620].